Organism: Homo sapiens
Source: BloodGen3 blood transcription modules
Method: co-expression across 16 blood transcriptome conditions

Genes (59):
- ABITRAM (actin binding transcription modulator)
- ACTB (actin beta)
- AKIP1 (A-kinase interacting protein 1)
- APIP (APAF1 interacting protein)
- ARPC2 (actin related protein 2/3 complex subunit 2)
- ASF1A (anti-silencing function 1A histone chaperone)
- ATG4A (autophagy related 4A cysteine peptidase)
- BCL7B (BAF chromatin remodeling complex subunit BCL7B)
- C8orf82 (chromosome 8 open reading frame 82)
- CCDC28B (coiled-coil domain containing 28B)
- CDCA8 (cell division cycle associated 8)
- CENPA (centromere protein A)
- CLEC18C (C-type lectin domain family 18 member C)
- COX7C (cytochrome c oxidase subunit 7C)
- DAZAP2 (DAZ associated protein 2)
- ECI1 (enoyl-CoA delta isomerase 1)
- ELOB (elongin B)
- ETNK1 (ethanolamine kinase 1)
- EZH2 (enhancer of zeste 2 polycomb repressive complex 2 subunit)
- FABP5 (fatty acid binding protein 5)
- GTF3A (general transcription factor IIIA)
- HELLS (helicase, lymphoid specific)
- HJURP (Holliday junction recognition protein)
- IKZF5 (IKAROS family zinc finger 5)
- KLHDC2 (kelch domain containing 2)
- KPNA4 (karyopherin subunit alpha 4)
- LDHA (lactate dehydrogenase A)
- LOC387934
- LOC648868
- LRRC57 (leucine rich repeat containing 57)
- HS.372654
- HS.535392
- MEIS3P1 (Meis homeobox 3 pseudogene 1)
- NELFE (negative elongation factor complex member E)
- NUP37 (nucleoporin 37)
- OTUD1 (OTU deubiquitinase 1)
- PSMB10 (proteasome 20S subunit beta 10)
- RPS6KB2 (ribosomal protein S6 kinase B2)
- RTL8A (retrotransposon Gag like 8A)
- RTN4 (reticulon 4)
- SC5D (sterol-C5-desaturase)
- SKA2 (spindle and kinetochore associated complex subunit 2)
- SLC25A11 (solute carrier family 25 member 11)
- SLC30A1 (solute carrier family 30 member 1)
- SLC35A5 (solute carrier family 35 member A5)
- SLC39A8 (solute carrier family 39 member 8)
- SNAPIN (SNAP associated protein)
- SPSB2 (splA/ryanodine receptor domain and SOCS box containing 2)
- SYNM (synemin)
- TADA1 (transcriptional adaptor 1)
- TBCA (tubulin folding cofactor A)
- TIMM17B (translocase of inner mitochondrial membrane 17B)
- TMEM33 (transmembrane protein 33)
- TMEM9B (TMEM9 domain family member B)
- UBE2E3 (ubiquitin conjugating enzyme E2 E3)
- UBE2T (ubiquitin conjugating enzyme E2 T)
- VKORC1L1 (vitamin K epoxide reductase complex subunit 1L1)
- ZDHHC13 (zDHHC palmitoyltransferase 13)
- ZMPSTE24 (zinc metallopeptidase STE24)

Module: M16.32
Module aggregate: A26
